# brain (part 7 of 9)

Organism: Danio rerio
Source: Alliance of Genome Resources curated wild-type expression
Aspect: zebrafish anatomy
Further genes annotated only to more specific terms: 2535

Cavitated compound organ which is comprised of gray and white matter and surrounds the cerebral ventricular system.

Genes expressed here, continued:
- oxr1a: (Adult, RT-PCR) PMID:34111665; (Adult, RT-PCR) PMID:32987694; 5 more
- oxr1b: (Adult, RT-PCR) PMID:34111665
- oxt: (Adult, RT-PCR) PMID:36588101; (Adult, RT-PCR) PMID:31792362; 7 more
- oxtra: (Adult, RT-PCR) PMID:21104292
- oxtrb: (Adult, RT-PCR) PMID:21104292
- p2rx7: (Pharyngula:Prim-5, RNA in situ) PMID:21636640; (Pharyngula:Prim-15, RNA in situ) PMID:17868657; 1 more
- p4htmb: (Adult, RT-PCR) PMID:20952382
- pabpc1a (poly(A) binding protein, cytoplasmic 1a): (Pharyngula:Prim-25, RNA in situ); (Segmentation:20-25 somites, RNA in situ); 3 more
- pacsin1a: (Hatching:Long-pec, RNA in situ); (Adult, RT-PCR) PMID:35616009; 1 more
- pacsin1b: (Adult, RT-PCR) PMID:35616009
- pacsin2: (Adult, RT-PCR) PMID:35616009
- pacsin3: (Adult, RT-PCR) PMID:35616009
- pafah1b1a: (Adult, RNA-seq) PMID:34083748; (Adult, RT-PCR) PMID:19657569
- pafah1b1b: (Adult, RNA-seq) PMID:34083748; (Adult, RT-PCR) PMID:19657569
- pagr1: (Pharyngula:Prim-5, RNA in situ) PMID:22566537
- pak2a: (Pharyngula:Prim-25, RNA in situ) PMID:17715297; (Hatching:Long-pec, RNA in situ) PMID:17715297
- pak2b: (Hatching:Long-pec, RNA in situ) PMID:17715297; (Pharyngula:High-pec, RNA in situ) PMID:17573532; 1 more
- palb2: (Segmentation:14-19 somites, RNA in situ) PMID:19101574; (Pharyngula:Prim-5, RNA in situ) PMID:19101574
- palm1a (paralemmin 1a): (Hatching:Long-pec, RNA in situ); (Pharyngula:High-pec, RNA in situ)
- pals1a: (Pharyngula:Prim-5, immunohistochemistry) PMID:19759292; (Larval:Protruding-mouth, immunohistochemistry) PMID:19074041; 2 more
- panx1a: (Pharyngula:Prim-5, RNA in situ) PMID:23201120; (Adult, western) PMID:19409451; 3 more
- panx1b (pannexin 1b): (Adult, RT-PCR) PMID:22922822
- panx2: (Adult, RT-PCR) PMID:18649188; (Adult, RT-PCR) PMID:22922822
- panx3: (Adult, RT-PCR) PMID:22922822
- pappa2: (Adult, RT-PCR) PMID:25236600
- pappab: (Adult, RT-PCR) PMID:23430244
- papss2b: (Hatching:Long-pec, RNA in situ); (Pharyngula:Prim-5, RNA in situ); 1 more
- paqr7b: (Juvenile:Days 45-89, western) PMID:18957293; (Juvenile:Days 45-89, RT-PCR) PMID:18957293
- paqr8: (Juvenile:Days 45-89, western) PMID:18957293; (Juvenile:Days 45-89, RT-PCR) PMID:18957293
- parapinopsinb: (Adult, expression assay) PMID:26450929
- pard3ab (par-3 family cell polarity regulator alpha, b): (Pharyngula:Prim-15, immunohistochemistry) PMID:15081374
- parietopsin: (Adult, expression assay) PMID:26450929
- park7: (Adult, western) PMID:31218647; (Adult, western) PMID:16942755; 6 more
- parla: (Adult, RT-PCR) PMID:22506991; (Adult, RT-PCR) PMID:33670667
- parlb: (Adult, RT-PCR) PMID:22506991; (Adult, RT-PCR) PMID:33670667
- parn: (Adult, RT-PCR) PMID:37340076
- pax10: (Adult, RT-PCR) PMID:24951566
- pax2a (paired box 2a): (Pharyngula:Prim-25, RNA in situ) PMID:15469976; (Pharyngula:Prim-25, RNA in situ) PMID:27899647; 9 more
- pax3a: (Pharyngula:Prim-15, RNA in situ) PMID:26821229; (Pharyngula:Prim-5, RNA in situ) PMID:26821229; 6 more
- pax6a: (Pharyngula:Prim-5, RNA in situ) PMID:27050765; (Pharyngula:Prim-5, RNA in situ) PMID:29192226; 9 more
- pax6b: (Adult, RT-PCR) PMID:24951566; (Pharyngula:Prim-5, RNA in situ) PMID:23684812
- pax7a: (Pharyngula:Prim-5, RNA in situ) PMID:27050765
- pbx1a: (Adult, RT-PCR) PMID:20108353
- pbx3b (pre-B-cell leukemia homeobox 3b): (Larval:Protruding-mouth, RNA in situ) PMID:31127312
- pcbp2: (Hatching:Long-pec, RNA in situ) PMID:32007595; (Larval:Day 4, RNA in situ) PMID:32007595; 2 more
- pcbp3: (Larval:Protruding-mouth, RNA in situ) PMID:32007595; (Larval:Day 5, RNA in situ) PMID:32007595; 2 more
- pcbp4: (Larval:Day 4, RNA in situ) PMID:32007595; (Hatching:Long-pec, RNA in situ) PMID:32007595; 2 more
- pccb: (Adult, RT-PCR) PMID:40640362
- pcdh10a: (Pharyngula:Prim-25, RNA in situ); (Hatching:Long-pec, RNA in situ); 5 more
- pcdh10b: (Larval:Protruding-mouth, RNA in situ); (Hatching:Long-pec, RNA in situ); 2 more
- pcdh15a: (Larval:Protruding-mouth, RNA in situ) PMID:15634702; (Larval:Day 4, RNA in situ) PMID:15634702
- pcdh15b (protocadherin-related 15b): (Larval:Protruding-mouth, RNA in situ) PMID:15634702; (Larval:Day 5, RNA in situ) PMID:15634702
- pcdh17: (Pharyngula:Prim-5, RNA in situ) PMID:19449025; (Segmentation:10-13 somites, RNA in situ) PMID:19449025; 1 more
- pcdh19: (Adult, RNA-seq) PMID:34083748; (Pharyngula:Prim-5, RNA in situ) PMID:23559552
- pcdh1g1: (Adult, RT-PCR) PMID:15744052
- pcdh1g2: (Adult, RT-PCR) PMID:15744052
- pcdh1g27: (Adult, RT-PCR) PMID:15744052
- pcdh1g28: (Adult, RT-PCR) PMID:15744052
- pcdh1g29: (Adult, RT-PCR) PMID:15744052
- pcdh1g3: (Adult, RT-PCR) PMID:15744052
- pcdh1g30: (Adult, RT-PCR) PMID:15744052
- pcdh1g31: (Adult, RT-PCR) PMID:15744052
- pcdh1g32: (Adult, RT-PCR) PMID:15744052
- pcdh1g9: (Larval:Day 5, RT-PCR) PMID:38492733
- pcdh2g1.2: (Adult, RT-PCR) PMID:15744052
- pcdh2g2.1: (Adult, RT-PCR) PMID:15744052
- pcdh2g28: (Adult, RT-PCR) PMID:15744052
- pcdh2g29: (Adult, RT-PCR) PMID:15744052
- pcdh2g3: (Adult, RT-PCR) PMID:15744052
- pcdh2g4 (protocadherin 2 gamma 4): (Adult, RT-PCR) PMID:15744052
- pcdh2g5: (Adult, RT-PCR) PMID:15744052
- pcdh2g6: (Adult, RT-PCR) PMID:15744052
- pcloa: (Adult, RNA in situ) PMID:23173084
- pclob: (Adult, RNA in situ) PMID:23173084
- pcmt1 (protein-L-isoaspartate (D-aspartate) O-methyltransferase): (Adult, RT-PCR) PMID:33552132
- pcmtl: (Adult, RT-PCR) PMID:33552132
- pcna: (Adult, RT-PCR) PMID:33279959; (Larval:Protruding-mouth, RNA in situ) PMID:25059688; 21 more
- pcp4a: (Adult, RNA in situ) PMID:16506201
- pcsk1: (Larval:Day 5, RT-PCR) PMID:40597089; (Adult, RT-PCR) PMID:19332069; 1 more
- pcsk1nl: (Pharyngula:Prim-5, RNA in situ) PMID:18948394
- pcsk2: (Adult, RT-PCR) PMID:19332069; (Adult, RT-PCR) PMID:24178295
- pcsk5a: (Adult, RT-PCR) PMID:24178295
- pcsk5b: (Adult, RT-PCR) PMID:24178295
- pcsk7 (proprotein convertase subtilisin/kexin type 7): (Adult, RT-PCR) PMID:24178295; (Hatching:Long-pec, RNA in situ) PMID:24178295
- pcsk9: (Adult, RNA-seq) PMID:39551948; (Adult, RT-PCR) PMID:24178295; 3 more
- pcxb: (Adult, RT-PCR) PMID:15984772; (Adult, RT-PCR) PMID:16799861
- pdcd10a: (Hatching:Long-pec, RNA in situ) PMID:22182521
- pdcd2: (Adult, RT-PCR) PMID:22800338
- pde1a: (Adult, RT-PCR) PMID:24700876
- pde4d: (Larval:Protruding-mouth, RNA in situ) PMID:24203977
- pde9aa: (Adult, RT-PCR) PMID:32826058
- pde9ab: (Adult, RT-PCR) PMID:32826058
- pde9ac: (Adult, RT-PCR) PMID:32826058
- pdgfra: (Larval:Days 21-29, RT-PCR) PMID:37183607; (Juvenile:Days 45-89, RT-PCR) PMID:37183607; 3 more
- pdgfrb: (Adult, RT-PCR) PMID:33279959
- pdk1: (Adult, RT-PCR) PMID:42103230; (Adult, RT-PCR) PMID:32588886
- pdk3a: (Adult, RT-PCR) PMID:22507199
- pdlim3a: (Larval:Day 4, RNA in situ) PMID:17045553
- pds5b: (Larval:Day 5, RNA in situ) PMID:19723591
- pdx1: (Larval:Protruding-mouth, RNA in situ) PMID:29203233
- pdyn: (Adult, cDNA clone) PMID:17069980
- pdzrn4: (Pharyngula:High-pec, RNA in situ); (Hatching:Long-pec, RNA in situ)
- penka: (Larval:Protruding-mouth, RNA in situ) PMID:32581684; (Larval:Protruding-mouth, RNA in situ) PMID:28837622
- penkb: (Pharyngula:Prim-5, RNA in situ) PMID:23348513
- per1a (period circadian clock 1a): (Adult, RT-PCR) PMID:19731109
- per1b: (Larval:Day 5, RT-PCR) PMID:25544291; (Adult, RT-PCR) PMID:27179881
- per2: (Larval:Day 5, RT-PCR) PMID:25544291; (Adult, RT-PCR) PMID:27179881
- pfas: (Adult, RT-PCR) PMID:25714999
- pfkfb4b: (Larval:Protruding-mouth, RNA in situ) PMID:23458150
- pfklb: (Pharyngula:High-pec, RNA in situ); (Hatching:Long-pec, RNA in situ)
- pglyrp2: (Adult, RT-PCR) PMID:39888929
- pglyrp5: (Adult, RT-PCR) PMID:39888929
- pglyrp6: (Adult, RT-PCR) PMID:39888929
- pgr: (Adult, RT-PCR) PMID:19741205; (Adult, RT-PCR) PMID:22140581; 2 more
- pgrmc1 (progesterone receptor membrane component 1): (Adult, RT-PCR) PMID:30319543
- pgrmc2: (Adult, RNA in situ) PMID:17022405; (Adult, RT-PCR) PMID:31301284
- phc2a: (Pharyngula:Prim-5, RNA in situ); (Hatching:Long-pec, RNA in situ) PMID:29985950
- phf21ab (PHD finger protein 21Ab): (Hatching:Long-pec, RNA in situ) PMID:22770980
- phf6: (Adult, RT-PCR) PMID:33251223
- phlda1: (Pharyngula:High-pec, RNA in situ); (Hatching:Long-pec, RNA in situ)
- phox2a: (Hatching:Long-pec, RNA in situ) PMID:32533114
- phox2bb: (Larval:Day 5, RNA in situ) PMID:34831364; (Hatching:Long-pec, RNA in situ) PMID:23667588
- pi4kaa: (Hatching:Long-pec, RNA in situ) PMID:19887586; (Pharyngula:Prim-5, RNA in situ) PMID:19887586; 1 more
- pi4kb: (Larval:Protruding-mouth, RNA in situ) PMID:19320994; (Pharyngula:High-pec, RNA in situ) PMID:19320994; 5 more
- pias4a: (Adult, RT-PCR) PMID:22345667
- pias4b: (Adult, RT-PCR) PMID:22345667
- pik3ip1: (Adult, RT-PCR) PMID:34236575
- pikfyve: (Adult, RT-PCR) PMID:18558518
- pim1: (Pharyngula:Prim-15, RNA in situ) PMID:25476803
- pink1: (Larval:Protruding-mouth, immunohistochemistry) PMID:20600915; (Pharyngula:Prim-25, RNA in situ) PMID:19320994; 14 more
- pinx1: (Adult, RT-PCR) PMID:18583067; (Adult, northern) PMID:18583067
- pip4k2aa: (Pharyngula:Prim-5, RNA in situ) PMID:23542014; (Hatching:Long-pec, RNA in situ) PMID:23542014
- pitpnc1a: (Adult, western) PMID:30089250; (Larval:Day 5, RNA in situ) PMID:30089250
- pitx2: (Larval:Protruding-mouth, RNA in situ) PMID:22303467; (Larval:Protruding-mouth, RNA in situ) PMID:20881290; 11 more
- pitx3: (Pharyngula:Prim-5, RNA in situ) PMID:15645439; (Segmentation:20-25 somites, RNA in situ) PMID:15645439; 4 more
- pja2: (Pharyngula:Prim-5, RNA in situ) PMID:28966725
- pkd1a: (Pharyngula:Prim-5, RNA in situ) PMID:20335443
- pkd2: (Hatching:Long-pec, immunohistochemistry) PMID:16943304; (Adult, RNA in situ) PMID:16943304; 2 more
- pkma: (Larval:Day 4, RNA in situ) PMID:29913146; (Adult, mass spec) PMID:24123299; 1 more
- pknox1.1: (Larval:Protruding-mouth, RNA in situ) PMID:14711874
- pkz: (Adult, RT-PCR) PMID:15659550; (Adult, RT-PCR) PMID:18312693
- pla2g6: (Hatching:Long-pec, RNA in situ) PMID:42196263; (Adult, RT-PCR) PMID:29494608; 4 more
- plaat1: (Juvenile:Days 45-89, RT-PCR) PMID:38977258
- plaat1l.1: (Juvenile:Days 45-89, RT-PCR) PMID:38977258
- plaat1l.2 (phospholipase A and acyltransferase 1l.2): (Juvenile:Days 45-89, RT-PCR) PMID:38977258
- plag1: (Pharyngula:Prim-15, RNA in situ) PMID:16378757; (Pharyngula:Prim-25, RNA in situ) PMID:16378757; 2 more
- plagl2: (Segmentation:14-19 somites, RNA in situ) PMID:16378757; (Pharyngula:Prim-5, RNA in situ) PMID:16378757; 3 more
- plagx: (Pharyngula:Prim-5, RNA in situ) PMID:16378757; (Pharyngula:Prim-25, RNA in situ) PMID:16378757; 1 more
- plaua (plasminogen activator, urokinase a): (Adult, RT-PCR) PMID:22733817
- plaub: (Adult, RT-PCR) PMID:22733817
- plcg1: (Hatching:Long-pec, RNA in situ) PMID:15998812; (Segmentation:14-19 somites, RNA in situ) PMID:17309817
- plch1: (Adult, RT-PCR) PMID:17937501
- plcxd3: (Pharyngula:Prim-25, RNA in situ); (Larval:Day 5, RNA in situ); 2 more
- plek (pleckstrin): (Adult, RT-PCR) PMID:36553541
- plekhf2: (Adult, RT-PCR) PMID:35863537
- plekhg4: (Segmentation:10-13 somites, RNA in situ); (Hatching:Long-pec, RNA in situ); 1 more
- plk1: (Larval:Day 4, RNA in situ) PMID:20625580; (Pharyngula:Prim-5, RNA in situ) PMID:20553902
- plk2a: (Pharyngula:Prim-25, RNA in situ) PMID:26004360; (Segmentation:14-19 somites, RNA in situ) PMID:26004360; 2 more
- plk4 (polo-like kinase 4 (Drosophila)): (Hatching:Long-pec, RNA in situ) PMID:20625580; (Larval:Protruding-mouth, RNA in situ) PMID:20625580
- plp1a: (Larval:Days 21-29, RNA in situ) PMID:20692250; (Adult, RT-PCR) PMID:37183607; 3 more
- plp1b: (Adult, RT-PCR) PMID:37183607; (Adult, RT-PCR) PMID:33986646; 2 more
- plscr3b: (Larval:Day 5, RNA in situ); (Hatching:Long-pec, RNA in situ)
- plxna2 (plexin A2): (Larval:Days 7-13, RT-PCR) PMID:29861134
- pmch: (Adult, RT-PCR) PMID:34188220; (Adult, RT-PCR) PMID:31882937
- pmchl: (Adult, RT-PCR) PMID:34236575
- pmepa1: (Pharyngula:High-pec, RNA in situ); (Hatching:Long-pec, RNA in situ)
- pnocb: (Larval:Day 5, RNA in situ) PMID:24573274
- pnpo: (Adult, RT-PCR) PMID:31616300; (Segmentation:20-25 somites, RNA in situ) PMID:31616300; 1 more
- poc5: (Hatching:Long-pec, RNA in situ) PMID:25642776; (Larval:Protruding-mouth, RNA in situ) PMID:25642776
- pold1: (Pharyngula:Prim-5, RNA in situ) PMID:16096653
- polg: (Adult, RT-PCR) PMID:33469036
- polr1a: (Pharyngula:Prim-5, RNA in situ) PMID:25913037; (Segmentation:14-19 somites, RNA in situ) PMID:25913037
- polr2d: (Hatching:Long-pec, RNA in situ) PMID:32764610; (Pharyngula:Prim-5, RNA in situ) PMID:32764610
- polrmt: (Larval:Day 5, RNA in situ) PMID:22465854; (Larval:Day 4, RNA in situ) PMID:22465854; 1 more
- pomca: (Adult, RT-PCR) PMID:32246073; (Adult, RT-PCR) PMID:31882937; 3 more
- pomcb: (Adult, RT-PCR) PMID:29071448
- pomgnt2: (Pharyngula:Prim-5, RNA in situ) PMID:22958903
- pomt1: (Adult, RT-PCR) PMID:20466645
- pomt2: (Adult, RT-PCR) PMID:20466645
- popdc1 (popeye domain cAMP effector 1): (Pharyngula:Prim-5, RNA in situ) PMID:23019331
- porcnl: (Pharyngula:Prim-5, RNA in situ) PMID:22357957; (Segmentation:10-13 somites, RNA in situ) PMID:22357957
- pot1: (Larval:Protruding-mouth, RNA in situ) PMID:35667242; (Adult, RT-PCR) PMID:28437249; 2 more
- pou1f1: (Pharyngula:Prim-5, RNA in situ) PMID:27027936
- pou3f1: (Hatching:Long-pec, RNA in situ) PMID:19745155; (Hatching:Long-pec, RNA in situ); 6 more
- pou3f2b: (Adult, northern) PMID:9016656
- pou3f3a: (Adult, RNA in situ) PMID:9507055; (Adult, northern) PMID:9016656
- pou3f3b: (Adult, northern) PMID:1417821; (Adult, northern) PMID:9016656
- pou4f1: (Adult, RT-PCR) PMID:36553541
- pparaa: (Segmentation:14-19 somites, RNA in situ) PMID:30358936; (Larval:Protruding-mouth, RNA in situ) PMID:30358936; 2 more
- pparab: (Pharyngula:Prim-5, RNA in situ) PMID:30358936; (Adult, RT-PCR) PMID:21464954; 2 more
- pparda: (Adult, RT-PCR) PMID:21464954
- ppardb: (Adult, RT-PCR) PMID:21464954
- pparg: (Adult, RT-PCR) PMID:21464954
- ppargc1a: (Adult, RT-PCR) PMID:41463129; (Adult, RT-PCR) PMID:27856326
- ppat: (Adult, RT-PCR) PMID:25714999
- ppiab: (Adult, mass spec) PMID:24123299
- ppm1f: (Hatching:Long-pec, RNA in situ) PMID:19527677; (Adult, western) PMID:19527677
- ppm1g: (Pharyngula:Prim-5, RNA in situ) PMID:23723158; (Hatching:Long-pec, RNA in situ) PMID:23723158
- ppm1kb: (Adult, RT-PCR) PMID:17374715; (Pharyngula:Prim-5, RNA in situ) PMID:17374715
- ppp1caa: (Pharyngula:Prim-25, RNA in situ); (Hatching:Long-pec, RNA in situ); 1 more
- ppp1r12a: (Pharyngula:Prim-15, RNA in situ) PMID:18776143
- ppp1r1b: (Adult, RT-PCR) PMID:27540357
- ppp1r1c: (Pharyngula:High-pec, RNA in situ); (Hatching:Long-pec, RNA in situ)
- ppp1r7: (Hatching:Long-pec, RNA in situ); (Larval:Protruding-mouth, RNA in situ); 1 more
- ppp2r3a: (Adult, RT-PCR) PMID:27845735
- ppp3ca: (Adult, RT-PCR) PMID:33986646
- ppp3cb: (Larval:Day 5, RNA in situ); (Hatching:Long-pec, RNA in situ); 1 more
- ppp3r1a: (Adult, RT-PCR) PMID:36553541
- ppp3r1b: (Adult, RT-PCR) PMID:36553541
- ppp4ca (protein phosphatase 4, catalytic subunit a): (Pharyngula:Prim-5, RNA in situ) PMID:22566537
- prdm16: (Larval:Protruding-mouth, RNA in situ) PMID:23768516; (Hatching:Long-pec, RNA in situ) PMID:23768516; 1 more
- prickle1a: (Larval:Protruding-mouth, RNA in situ) PMID:23324328
- prkcaa: (Adult, western) PMID:17403595
- prkcea: (Adult, western) PMID:17403595
- prkcg: (Adult, western) PMID:17403595
- prkcq: (Adult, western) PMID:17403595
- prkcz: (Adult, western) PMID:17403595
- prkd2: (Hatching:Long-pec, RNA in situ) PMID:21730303
- prkg1a: (Adult, RT-PCR) PMID:30269816
- prkg1b: (Adult, RT-PCR) PMID:30269816
- prkg2 (protein kinase cGMP-dependent 2): (Adult, RT-PCR) PMID:30269816
- prkn: (Adult, RT-PCR) PMID:19439422; (Adult, RT-PCR) PMID:31771386; 2 more
- prl2: (Adult, RT-PCR) PMID:19854191; (Adult, RT-PCR) PMID:19584915; 1 more
- prmt1: (Adult, RT-PCR) PMID:21214862
- prmt5: (Adult, western) PMID:31533925
- prmt8b: (Pharyngula:Prim-5, RNA in situ) PMID:23554853; (Adult, RT-PCR) PMID:23554853
- prom1a: (Adult, RT-PCR) PMID:20503380
- prom1b (prominin 1 b): (Adult, RT-PCR) PMID:20503380
- prox1a: (Adult, RT-PCR) PMID:18331627
- prox2: (Adult, RT-PCR) PMID:19035352
- prpf31: (Hatching:Pec-fin, RNA in situ) PMID:33476374; (Larval:Protruding-mouth, RNA in situ) PMID:33476374; 1 more
- prpf4: (Pharyngula:Prim-5, RNA in situ) PMID:30174136; (Pharyngula:Prim-25, RNA in situ) PMID:30174136
- prpf8: (Pharyngula:Prim-5, RNA in situ)
- prph: (Hatching:Long-pec, RNA in situ) PMID:30165106
- prps1a: (Larval:Day 5, RNA in situ) PMID:27425195; (Pharyngula:Prim-5, RNA in situ) PMID:30874365
- prps1b: (Larval:Day 5, RNA in situ) PMID:27425195
- prr12a: (Adult, RT-PCR) PMID:38674426
- prr12b: (Adult, RT-PCR) PMID:38674426
- prr7 (proline rich 7 (synaptic)): (Segmentation:20-25 somites, RNA in situ) PMID:29038508; (Pharyngula:Prim-5, RNA in situ) PMID:29038508; 2 more
- prrc1 (proline-rich coiled-coil 1): (Adult, western) PMID:20018846
- prrx1a: (Adult, expression assay) PMID:24486528
- prtga: (Segmentation:20-25 somites, RNA in situ) PMID:16881056; (Segmentation:10-13 somites, RNA in situ) PMID:16881056
- psen1: (Adult, RT-PCR) PMID:25814654; (Adult, RT-PCR) PMID:32588886; 3 more
- psen2: (Adult, RT-PCR) PMID:32658922; (Adult, RT-PCR) PMID:36766721; 1 more
- ptch1: (Pharyngula:Prim-15, RNA in situ) PMID:18479681; (Hatching:Pec-fin, RNA in situ) PMID:19422819; 1 more
- ptch2: (Segmentation:14-19 somites, RNA in situ) PMID:18284698; (Segmentation:14-19 somites, RNA in situ); 15 more
- ptf1a: (Larval:Day 6, in situ reporter) PMID:26865080; (Pharyngula:Prim-15, RNA in situ) PMID:31697936; 2 more
- ptger1a: (Adult, RT-PCR) PMID:22617193
- ptger1b: (Adult, RT-PCR) PMID:22617193
- ptger1c: (Adult, RT-PCR) PMID:22617193; (Adult, RT-PCR) PMID:23892039
- ptger2a: (Adult, RT-PCR) PMID:23770421
- ptger2b: (Adult, RT-PCR) PMID:23770421
- ptger3: (Adult, RT-PCR) PMID:23892039
- ptger4a: (Adult, RT-PCR) PMID:23770421
- ptger4b: (Adult, RT-PCR) PMID:23770421
- ptger4c: (Adult, RT-PCR) PMID:23770421
- ptgfr: (Adult, RT-PCR) PMID:22617193
- ptgir: (Adult, RT-PCR) PMID:23770421
- ptgs1: (Adult, RT-PCR) PMID:17112475
- ptgs2a: (Adult, RT-PCR) PMID:32344037; (Adult, RT-PCR) PMID:36334699; 2 more
- ptgs2b: (Adult, RT-PCR) PMID:17112475
- pth1r: (Adult, RT-PCR) PMID:25872007
- pth2ra: (Adult, RT-PCR) PMID:25872007
- pthlha: (Hatching:Long-pec, RNA in situ) PMID:22761277
- ptk7a: (Pharyngula:Prim-5, RNA in situ) PMID:25151948
- ptmaa: (Adult, RT-PCR) PMID:26450176; (Larval:Protruding-mouth, RNA in situ) PMID:20012190; 5 more
- ptmab: (Adult, RT-PCR) PMID:26450176; (Hatching:Long-pec, RNA in situ) PMID:18351673; 1 more
- ptn: (Larval:Day 5, RNA in situ); (Pharyngula:High-pec, RNA in situ); 1 more
- ptp4a1: (Pharyngula:Prim-25, RNA in situ) PMID:23641863; (Hatching:Long-pec, RNA in situ) PMID:23641863; 1 more
- ptp4a2b: (Larval:Protruding-mouth, RNA in situ) PMID:23641863; (Hatching:Long-pec, RNA in situ) PMID:23641863; 1 more
- ptp4a3a (protein tyrosine phosphatase 4A3a): (Hatching:Long-pec, RNA in situ) PMID:26846972
- ptpn12: (Adult, RT-PCR) PMID:26250342
- ptpn21: (Segmentation:26+ somites, RNA in situ) PMID:17893246
- ptpn9a: (Pharyngula:Prim-5, RNA in situ) PMID:24727614; (Segmentation:14-19 somites, RNA in situ) PMID:24727614; 1 more
- ptpn9b: (Segmentation:14-19 somites, RNA in situ) PMID:24727614; (Pharyngula:Prim-5, RNA in situ) PMID:24727614; 1 more
- ptpra: (Larval:Protruding-mouth, RNA in situ) PMID:11731262
- ptprc: (Larval:Days 21-29, RT-PCR) PMID:37183607; (Juvenile:Days 30-44, RT-PCR) PMID:37183607; 2 more
- ptprfa: (Pharyngula:Prim-5, RNA in situ) PMID:11731262; (Larval:Protruding-mouth, RNA in situ) PMID:11731262
- ptprfb: (Adult, RT-PCR) PMID:17937501
- ptprja: (Pharyngula:Prim-15, RNA in situ) PMID:18835554; (Hatching:Long-pec, RNA in situ) PMID:18835554
- ptprjb.1: (Pharyngula:Prim-15, RNA in situ) PMID:18835554; (Hatching:Long-pec, RNA in situ) PMID:18835554
- ptprn2: (Segmentation:14-19 somites, RNA in situ) PMID:11206415
- ptprna (protein tyrosine phosphatase receptor type Na): (Segmentation:14-19 somites, RNA in situ) PMID:11206415
- ptpro: (Adult, RT-PCR) PMID:23361036
- ptprsa: (Larval:Protruding-mouth, RNA in situ) PMID:11731262
- puf60a: (Larval:Protruding-mouth, RNA in situ); (Hatching:Long-pec, RNA in situ); 1 more
- puf60b: (Pharyngula:Prim-25, RNA in situ); (Hatching:Long-pec, RNA in situ); 1 more
- pum2: (Adult, western) PMID:21660475; (Adult, RT-PCR) PMID:21660475
- pvalb6 (parvalbumin 6): (Adult, RT-PCR) PMID:34236575
- pycard: (Adult, RT-PCR) PMID:39916610; (Adult, RT-PCR) PMID:30150286; 2 more
- pygb: (Adult, RT-PCR) PMID:20138234
- pygma: (Adult, RT-PCR) PMID:20138234
- pygmb: (Adult, RT-PCR) PMID:20138234
- pyya: (Adult, RT-PCR) PMID:23508731; (Adult, RT-PCR) PMID:34236575
- pyyb: (Adult, RT-PCR) PMID:23508731
- rab11a: (Hatching:Long-pec, RNA in situ) PMID:31884948; (Pharyngula:Prim-25, RNA in situ) PMID:31884948; 4 more
- rab11ba: (Larval:Protruding-mouth, RNA in situ) PMID:31884948; (Pharyngula:Prim-25, RNA in situ) PMID:31884948; 3 more
- rab11bb: (Larval:Protruding-mouth, RNA in situ) PMID:31884948; (Pharyngula:High-pec, RNA in situ); 6 more
- rab11fip4a: (Adult, RT-PCR) PMID:16457799
- rab18a: (Pharyngula:Prim-5, RNA in situ) PMID:21473985
- rab18b: (Pharyngula:Prim-5, RNA in situ) PMID:21473985
- rab1ab: (Adult, RT-PCR) PMID:33279959
- rab27a: (Hatching:Long-pec, RNA in situ) PMID:26420894
- rab38a: (Pharyngula:Prim-5, RNA in situ) PMID:26818140
- rab3ip: (Hatching:Long-pec, RNA in situ); (Pharyngula:High-pec, RNA in situ)
- rab8b: (Larval:Protruding-mouth, RNA in situ) PMID:24035388; (Segmentation:10-13 somites, RNA in situ) PMID:24035388; 4 more
- rac3a (Rac family small GTPase 3a): (Larval:Day 5, RT-PCR) PMID:41186735
- rac3b: (Larval:Day 5, RT-PCR) PMID:41186735
- racgap1: (Segmentation:14-19 somites, RNA in situ) PMID:27339293; (Pharyngula:Prim-5, RNA in situ) PMID:27339293
- rack1: (Adult, RT-PCR) PMID:34252160
- rad21a: (Pharyngula:Prim-5, RNA in situ) PMID:17567667; (Larval:Day 5, RNA in situ) PMID:19723591; 4 more
- rad51 (RAD51 recombinase): (Adult, RT-PCR) PMID:15984772; (Adult, RT-PCR) PMID:16799861
- raf1a: (Adult, RT-PCR) PMID:33279959
- raf1b: (Adult, RT-PCR) PMID:33279959
- ralyla: (Hatching:Long-pec, RNA in situ)
- ran: (Larval:Protruding-mouth, RNA in situ) PMID:26864484; (Pharyngula:Prim-25, RNA in situ); 3 more
- ranbp9: (Larval:Protruding-mouth, RNA in situ) PMID:28359144; (Hatching:Long-pec, RNA in situ) PMID:28359144
- rangrf (RAN guanine nucleotide release factor): (Pharyngula:Prim-5, RNA in situ) PMID:26903377; (Hatching:Long-pec, RNA in situ) PMID:26903377
- rap1aa: (Adult, RT-PCR) PMID:34236575
- raph1b: (Pharyngula:Prim-25, RNA in situ); (Hatching:Long-pec, RNA in situ); 2 more
- rarab: (Pharyngula:High-pec, RNA in situ); (Hatching:Long-pec, RNA in situ)
- rasgef1bb: (Pharyngula:High-pec, RNA in situ); (Hatching:Long-pec, RNA in situ)
- rb1: (Adult, immunohistochemistry) PMID:33279959; (Adult, RT-PCR) PMID:33279959
- rbbp4: (Hatching:Long-pec, RNA in situ) PMID:29985950
- rbfox1: (Adult, RT-PCR) PMID:26116573; (Adult, RT-PCR) PMID:38374212
- rbfox1l (RNA binding fox-1 homolog 1, like): (Adult, RT-PCR) PMID:38374212
- rbfox2: (Adult, RT-PCR) PMID:38374212
- rbfox3a: (Pharyngula:Prim-15, RNA in situ) PMID:26952657; (Hatching:Long-pec, RNA in situ) PMID:26952657; 7 more
- rbfox3b: (Larval:Days 21-29, RT-PCR) PMID:37183607; (Pharyngula:Prim-5, RNA in situ) PMID:26952657; 6 more
- rbm19: (Pharyngula:Prim-5, RNA in situ) PMID:12874115
- rbms3: (Hatching:Long-pec, RNA in situ) PMID:23091072
- rbp5: (Adult, RT-PCR) PMID:15509725
- rbp7a: (Adult, RT-PCR) PMID:20398800
- rbp7b: (Adult, RT-PCR) PMID:20398800
- rca2.1 (regulator of complement activation group 2 gene 1): (Adult, RT-PCR) PMID:22252228; (Adult, RT-PCR) PMID:25452563
- rca2.2: (Adult, RT-PCR) PMID:22252228
- rcan1a: (Pharyngula:High-pec, RNA in situ); (Pharyngula:Prim-15, RNA in situ); 2 more
- rdh12 (retinol dehydrogenase 12): (Pharyngula:Prim-15, RNA in situ); (Pharyngula:Prim-5, RNA in situ); 4 more
- rdh5: (Adult, RT-PCR) PMID:16938888
- rdh8a: (Adult, RT-PCR) PMID:16938888
- rdh8b: (Adult, RT-PCR) PMID:16938888
- reep1 (receptor accessory protein 1): (Adult, RT-PCR) PMID:32315314
- rela (RELA proto-oncogene, NF-kB subunit a): (Adult, immunohistochemistry) PMID:37086862
- reln: (Larval:Days 21-29, RNA in situ) PMID:20692250; (Segmentation:20-25 somites, RNA in situ) PMID:22364494
- rerea: (Larval:Protruding-mouth, RNA in situ) PMID:17576618
- ret: (Adult, RT-PCR) PMID:21839141
- rfx2: (Pharyngula:Prim-25, RNA in situ) PMID:22233545
- rgra (retinal G protein coupled receptor a): (Adult, expression assay) PMID:26450929
- rgrb: (Adult, expression assay) PMID:26450929
- rgs18: (Pharyngula:Prim-5, RNA in situ) PMID:22308195
- rgs2: (Larval:Day 4, RNA in situ) PMID:27979767; (Larval:Day 5, RNA in situ); 4 more
- rgs3a: (Segmentation:10-13 somites, RNA in situ)
- rgs4 (regulator of G protein signaling 4): (Segmentation:20-25 somites, RNA in situ) PMID:23052218; (Segmentation:14-19 somites, RNA in situ) PMID:23052218
- rgs7a: (Pharyngula:High-pec, RNA in situ); (Hatching:Long-pec, RNA in situ)
- rhbdl3: (Pharyngula:High-pec, RNA in situ); (Hatching:Long-pec, RNA in situ)
- rho: (Adult, expression assay) PMID:26450929
- rhoab: (Pharyngula:Prim-5, RNA in situ) PMID:16019189; (Hatching:Long-pec, RNA in situ) PMID:16019189; 1 more
- rhol: (Adult, expression assay) PMID:26450929
- rhoua: (Larval:Protruding-mouth, RNA in situ) PMID:24607366; (Hatching:Long-pec, RNA in situ) PMID:24607366; 2 more
- rigi: (Adult, RT-PCR) PMID:25265425
- ripk1l: (Adult, RT-PCR) PMID:35981661
- ripk2: (Adult, RT-PCR) PMID:19699229
- rln1 (relaxin 1): (Adult, RT-PCR) PMID:22671140
- rln3a: (Pharyngula:Prim-15, RNA in situ) PMID:18985751; (Adult, RT-PCR) PMID:19416157; 2 more
- rln3b: (Adult, RT-PCR) PMID:20015397; (Adult, RT-PCR) PMID:19780785
- rltgr: (Hatching:Long-pec, immunohistochemistry) PMID:29044184
- rmrp: (Pharyngula:Prim-5, RNA in situ) PMID:31237961
- rnasel1: (Adult, RT-PCR) PMID:18852033; (Adult, RNA in situ) PMID:18852033
- rnaset2: (Adult, RT-PCR) PMID:19619322; (Adult, RT-PCR) PMID:32212285
- rnaset2l: (Adult, RT-PCR) PMID:19619322
- rnd1a: (Pharyngula:High-pec, RNA in situ); (Pharyngula:Prim-15, RNA in situ); 2 more
- rnd2 (Rho family GTPase 2): (Hatching:Long-pec, RNA in situ) PMID:30504219; (Pharyngula:Prim-15, RNA in situ) PMID:30504219
- rnf115a: (Pharyngula:Prim-5, RNA in situ) PMID:29843777
- rnf11b: (Hatching:Long-pec, RNA in situ) PMID:22609198
- rnf128a (ring finger protein 128a): (Larval:Day 5, RNA in situ)
- rnf2: (Larval:Protruding-mouth, RNA in situ) PMID:22619390; (Larval:Protruding-mouth, RNA in situ) PMID:36117635; 1 more
- rnu6-z2: (Adult, RT-PCR)
- rnu6-z3: (Adult, RT-PCR)
- robo1: (Hatching:Long-pec, RNA in situ); (Pharyngula:High-pec, RNA in situ)
- robo2: (Hatching:Long-pec, RNA in situ) PMID:15716341; (Adult, RT-PCR) PMID:16625395
- robo3: (Hatching:Long-pec, RNA in situ); (Pharyngula:High-pec, RNA in situ)
- robo4: (Larval:Protruding-mouth, RNA in situ) PMID:17640525
- ror2: (Pharyngula:Prim-5, RNA in situ) PMID:24928507; (Hatching:Long-pec, RNA in situ) PMID:24928507
- rp2 (RP2 activator of ARL3 GTPase): (Larval:Protruding-mouth, RNA in situ) PMID:26134862; (Adult, RT-PCR) PMID:19852809; 3 more
- rpe65b: (Adult, western) PMID:21235714; (Adult, RT-PCR) PMID:21235714
- rpgra: (Pharyngula:Prim-5, RNA in situ) PMID:19955120
- rpgrb: (Pharyngula:Prim-5, RNA in situ) PMID:19955120; (Adult, RT-PCR) PMID:26431479; 1 more
- rpl13a: (Adult, RT-PCR) PMID:20349143
- rpl7a: (Hatching:Pec-fin, RNA in situ) PMID:18356958; (Segmentation:20-25 somites, RNA in situ) PMID:18356958; 9 more
- rplp0: (Adult, RT-PCR) PMID:26173401; (Hatching:Long-pec, RNA in situ); 1 more
- rprm3: (Pharyngula:Prim-5, RNA in situ) PMID:28562620
- rps2: (Hatching:Long-pec, RNA in situ); (Pharyngula:Prim-25, RNA in situ); 2 more
- rrh: (Adult, expression assay) PMID:26450929
- rrm2: (Adult, RT-PCR) PMID:21887375
- rrm2b: (Hatching:Long-pec, RNA in situ) PMID:21194559; (Adult, RT-PCR) PMID:21194559
- rrp7a: (Hatching:Long-pec, RNA in situ) PMID:33199730

Identifier: ZFA:0000008
Parent terms: is a anatomical entity; is a cavitated compound organ; part of central nervous system
Child terms with annotated genes: hindbrain (2425); midbrain hindbrain boundary (528); brain vasculature (39); forebrain (3141); midbrain (2522); choroidal fissure (38); forebrain midbrain boundary (24); choroid plexus (13); cephalic flexure (1); supraoptic tract (4); brain nucleus (462); granule cell (41)
